adiponectin-activated signaling pathway
Xenopus tropicalis, Gene Ontology annotations

The series of molecular signals initiated by adiponectin binding to its receptor on the surface of a cell, and ending with the regulation of a downstream cellular process, e.g. transcription.

Identifier: GO:0033211
Synonyms: adiponectin-mediated signalling pathway
Parent terms: is a hormone-mediated signaling pathway; is a cytokine-mediated signaling pathway
Aspect: biological process
Evidence codes: IBA biological aspect of ancestor

Genes annotated directly (2):
- adipor1 (adiponectin receptor 1): involved in, IBA
- adipor2 (adiponectin receptor 2): involved in, IBA
